# PARKINSONS DISEASE PROGRESSION (COMPOSITE)

Organism: Homo sapiens
Source: Enrichr library GWAS Catalog 2025
Set type: genes mapped to variants associated with a trait
Resource: https://www.ebi.ac.uk/gwas

Genes (9):
GPR32, FAM184A, ADAMTS16, SQOR, SNX13, MCTP2, PARD3, APOE, SULT1C2
